Gene set: ephrin receptor activity
Species: Homo sapiens
Database: Harmonizome dataset GO Molecular Function Annotations 2015
Description: Combining with an ephrin to initiate a change in cell activity. (Gene Ontology, GO_0005003)
Link: http://amigo.geneontology.org/amigo/term/GO:0005003
Set type: molecular function

Genes (17):
EFNA3, EFNA4, EFNB3, EPHA1, EPHA10, EPHA2, EPHA3, EPHA4, EPHA5, EPHA6, EPHA7, EPHA8, EPHB1, EPHB2, EPHB3, EPHB4, EPHB6
